lung adenoma
Homo sapiens, Rat Genome Database disease ontology annotations

A lung benign neoplasm that derives from glandular epithelial cells.

Identifier: DOID:5386
Synonyms: adenoma of lung; pulmonary adenoma
Parent terms: is a lung benign neoplasm; is a adenoma
Evidence codes: IEP expression pattern; ISO sequence orthology

Genes annotated directly (2):
- MIR21 (microRNA 21): ISO PMID:20956945
- ANAPC2 (anaphase promoting complex subunit 2): IEP PMID:14647414
